bile acid:sodium symporter activity (GO:0008508)
Homo sapiens, miEAA, GO Annotations indirect mature

microRNAs (160):
hsa-miR-6741-3p hsa-let-7b-5p hsa-miR-1288-5p hsa-miR-3160-3p hsa-miR-6780a-5p hsa-miR-8071 hsa-miR-7112-5p hsa-miR-548s hsa-miR-6076 hsa-miR-6771-3p hsa-miR-6796-5p hsa-miR-5787 hsa-miR-6846-5p hsa-miR-8075 hsa-miR-1304-3p hsa-miR-1290 hsa-miR-6744-5p hsa-miR-3666 hsa-miR-193b-3p hsa-miR-6499-3p hsa-miR-3689a-3p hsa-miR-619-3p hsa-miR-1343-3p hsa-miR-769-5p hsa-miR-4295
hsa-let-7c-5p hsa-miR-3689c hsa-miR-6829-3p hsa-miR-7106-5p hsa-miR-6513-5p hsa-miR-1255a hsa-miR-6742-3p hsa-miR-6880-5p hsa-miR-5001-5p hsa-miR-193a-3p hsa-miR-3197 hsa-miR-4485-5p hsa-miR-3926 hsa-miR-30c-1-3p hsa-miR-6799-5p hsa-miR-185-3p hsa-miR-3167 hsa-miR-1253 hsa-miR-4488 hsa-miR-450a-1-3p hsa-miR-665 hsa-miR-3202 hsa-miR-3614-5p hsa-miR-7977 hsa-miR-4533
hsa-miR-4478 hsa-miR-301a-3p hsa-miR-4762-3p hsa-miR-130a-3p hsa-miR-3190-5p hsa-miR-4684-5p hsa-miR-4638-5p hsa-miR-887-5p hsa-miR-4516 hsa-miR-4303 hsa-miR-3689b-3p hsa-miR-939-5p hsa-miR-4649-3p hsa-miR-762 hsa-miR-6884-5p hsa-miR-7160-5p hsa-miR-1909-5p hsa-miR-4728-5p hsa-miR-130b-3p hsa-miR-4697-5p hsa-miR-23a-5p hsa-miR-4700-5p hsa-miR-6742-5p hsa-miR-4772-3p hsa-miR-146a-5p
hsa-miR-6791-3p hsa-miR-455-3p hsa-miR-4472 hsa-miR-491-5p hsa-miR-9-5p hsa-miR-1343-5p hsa-miR-660-3p hsa-miR-301b-3p hsa-miR-4487 hsa-miR-6893-5p hsa-miR-1307-3p hsa-miR-4731-5p hsa-miR-3165 hsa-miR-23b-5p hsa-miR-30c-2-3p hsa-miR-1281 hsa-miR-4492 hsa-miR-485-5p hsa-miR-454-3p hsa-miR-219b-3p hsa-miR-122-5p hsa-miR-6779-5p hsa-miR-3672 hsa-miR-589-5p hsa-miR-6783-3p
hsa-miR-25-5p hsa-miR-4283 hsa-miR-876-5p hsa-miR-3929 hsa-miR-6763-5p hsa-miR-6516-5p hsa-miR-6797-3p hsa-miR-3913-5p hsa-miR-146b-5p hsa-miR-658 hsa-miR-4502 hsa-miR-1255b-5p hsa-miR-1273h-5p hsa-miR-4656 hsa-miR-4447 hsa-miR-4667-5p hsa-miR-6808-5p hsa-miR-6890-3p hsa-miR-6500-3p hsa-miR-3175 hsa-miR-6883-5p hsa-miR-8089 hsa-miR-4498 hsa-miR-153-3p hsa-miR-302f
hsa-miR-940 hsa-miR-26b-5p hsa-miR-6788-5p hsa-miR-939-3p hsa-miR-558 hsa-miR-6864-3p hsa-miR-4434 hsa-miR-574-5p hsa-miR-8087 hsa-miR-7153-5p hsa-miR-1237-5p hsa-miR-504-3p hsa-miR-3675-3p hsa-miR-30b-3p hsa-miR-149-3p hsa-miR-4463 hsa-miR-4489 hsa-miR-6852-5p hsa-miR-6785-5p hsa-miR-4505 hsa-miR-3151-5p hsa-miR-4682 hsa-miR-3150a-3p hsa-miR-6848-5p hsa-miR-383-3p
hsa-miR-4722-5p hsa-miR-3116 hsa-miR-4768-3p hsa-miR-6765-5p hsa-miR-4671-3p hsa-miR-5703 hsa-miR-4786-5p hsa-miR-6825-5p hsa-miR-3122 hsa-miR-490-3p
